Organism: Drosophila melanogaster
Source: FlyEnrichr library GO Biological Process GeneRIF Predicted zscore
Set type: genes predicted for the term from their co-expression with genes already linked to it

Genes (105):
Galphao, jeb, AGO1, Pka-C1, robo3, miple1, Nlg2, Schip1, Rab3, Shal, Nlg3, Syt4, sdt, Nep3, comm, 2mit, PIP4K, Dop1R1, Tace, Pvf3, pHCl-1, pan, Aplip1, bchs, futsch,
side, Lis-1, FMRFaR, mei-P26, CaMKII, Dh44-R1, RabX4, Ten-a, Pdp1, lap, beat-Ia, CASK, toy, unc-13, Nrx-1, pre-mod(mdg4)-AD, Oamb, Plc21C, Cds, sNPF, Syt1, Snap25, Ddc, cpx, Syx1A,
Tob, Sxl, qvr, CadN, alphaSnap, dlg1, rg, Hr3, Ggamma1, Lar, sr, Rtnl1, Vhl, Drep3, eIF4EHP, Gfrl, Lrp4, Octalpha2R, Rbp, cpo, Hs3st-A, Scgbeta, 5-HT1A, Sdc, Dscam2,
brp, fwe, Pde6, Rbfox1, Cow, nSyb, Cadps, TkR86C, tau, Hs3st-B, Actbeta, cmpy, Dop1R2, unc-104, ths, Appl, Sh, fred, 5-HT2B, Zyx, tow, shi, Sema1a, Pur-alpha, Ace,
dnc, tutl, mGluR, elav, Alk

Gene list: cell-cell junction organization (GO:0045216)
